Organism: Danio rerio
Source: FishEnrichr library GO Biological Process 2018
Set type: genes annotated to a Gene Ontology biological process

Genes (51):
ap1b1, arf2a, arf2b, arf3a, arf3b, arfgef1, arfgef2, arl11, arl14, csnk1e, csnk1g2a, csnk1g2b, gosr1, gosr2, napaa, napab, napba, napbb, pheta2, popdc1, rab11fip4a, rab11fip4b, rab5ab, rab6ba, rab6bb,
rhobtb1, si:ch73-209e20, si:dkey-197j19, si:dkey-263f15, si:dkey-4p15, snap25a, snap25b, snx1a, snx1b, stx10, stx11a, stx11b, stx12, stx12l, stx16, stx17, stx19, syt14a, syt14b, syt9a, syt9b, sytl1, sytl3, sytl4, sytl5,
vps18

Gene list: vesicle-mediated transport (GO:0016192)
